# PD229140

Organism: Homo sapiens
Source: Probes & Drugs

Targets (11):
- LMNA (lamin A/C): biochemical pActivity 4.8
- TGR: biochemical pActivity 4.95
- FTL (ferritin light chain): biochemical pActivity 4.85
- RORC (RAR related orphan receptor C): biochemical pActivity 4.45
- MAPT (microtubule associated protein tau): biochemical pActivity 4.95
- CYP3A4 (cytochrome P450 family 3 subfamily A member 4): biochemical pActivity 5.15
- ALDH1A1 (aldehyde dehydrogenase 1 family member A1): biochemical pActivity 4.75
- CYP2C19 (cytochrome P450 family 2 subfamily C member 19): biochemical pActivity 5.6
- CYP2C9 (cytochrome P450 family 2 subfamily C member 9): biochemical pActivity 5.4
- CYP2D6 (cytochrome P450 family 2 subfamily D member 6 (gene/pseudogene)): biochemical pActivity 5.35
- CYP1A2 (cytochrome P450 family 1 subfamily A member 2): biochemical pActivity 5.6
